neural tube closure
Rattus norvegicus, Gene Ontology annotations

The last step in the formation of the neural tube, where the paired neural folds are brought together and fuse at the dorsal midline.

Identifier: GO:0001843
Parent terms: is a tube closure; part of primary neural tube formation
Child terms with annotated genes: initiation of neural tube closure (1); neuropore closure (2); anterior neural tube closure (4); establishment of planar polarity involved in neural tube closure (2)
Aspect: biological process
Evidence codes: IBA biological aspect of ancestor; IEA electronic annotation; ISO sequence orthology; ISS sequence or structural similarity

Genes annotated directly (9):
- Mthfr (methylenetetrahydrofolate reductase): acts upstream of, ISO
- Deaf1 (DEAF1 transcription factor): involved in, ISS; ISO
- Kdm2b (lysine demethylase 2B): involved in, IEA
- Fuz (fuzzy planar cell polarity protein): acts upstream of or within, ISO | involved in, ISS; IEA; ISO
- Lrp2 (LDL receptor related protein 2): involved in, ISS; ISO
- Scrib (scribble planar cell polarity protein): acts upstream of or within, ISO | involved in, IEA; ISO
- Bcl10 (BCL10, immune signaling adaptor): involved in, IEA; ISO; ISS PMID:11163238
- Vasp (vasodilator-stimulated phosphoprotein): acts upstream of or within, ISO | involved in, IBA; IEA
- Prickle1 (prickle planar cell polarity protein 1): involved in, IBA; ISO

Genes annotated directly: acts upstream of or within, ISO (70):
Rps7 Kat2a Cobl Cited2 Mks1 Cdk20 Arhgap35 Sfrp1 Apaf1 Shroom3 Ift172 Nckap1 Sdc4 Cecr2 Dlc1 Ptk7 Brd2 Stil Kdm6a Vangl2 Rarg Rgma Tsc1 Spint1 Lrp6
Pax3 Sall1 Tbxt St14 Tsc2 Adm Med12 Ift38 Pfn1 Ift57 Sall4 Prkacb Tead2 Ptch1 Opa1 Prkaca Dvl2 Setd2 Sfrp2 Zic5 Tulp3 Zeb2 Sufu Trim71 Cc2d2a
Twist1 Kif20b Rara Lhx2 Ski Alx1 Tgif1 Spint2 Lias Glmn Wnt5a Tfap2a Zic2 Bbs4 Nog Arid1a Wdr83 Tmed2 Bmp4 Rock2

Genes annotated directly: involved in, IEA; ISO (6):
- Mthfd1l (methylenetetrahydrofolate dehydrogenase (NADP+ dependent) 1-like)
- Rala (RAS like proto-oncogene A)
- Sema4c (semaphorin 4C)
- Tgfb1 (transforming growth factor, beta 1)
- Phactr4 (phosphatase and actin regulator 4)
- Plxnb2 (plexin B2)

Genes annotated directly: involved in, ISO (7):
Grhl3, Ift122, Mthfd1, Mthfd1-ps1, Pax2, Tgfb2, Traf6

Genes annotated directly: acts upstream of or within, ISO | involved in, ISO (5):
- Celsr1 (cadherin, EGF LAG seven-pass G-type receptor 1)
- Grhl2 (grainyhead-like transcription factor 2)
- Hectd1 (HECT domain E3 ubiquitin protein ligase 1)
- Lmo4 (LIM domain only 4)
- Rab23 (RAB23, member RAS oncogene family)

Genes annotated directly: acts upstream of or within, ISO | involved in, IEA (6):
Abl1 Abl2 Enah Fzd3 Fzd6 Kdm2a

Further genes annotated to more specific terms (5):
Casp3, Cthrc1, Folr1, Gatad2a, Specc1l
